# brexanolone catabolic process

Organism: Sus scrofa
Source: Gene Ontology annotations
Aspect: biological process
Evidence codes: IEA electronic annotation

The chemical reactions and pathways resulting in the breakdown of brexanolone.

Genes annotated directly (1):
- HSD17B6 (hydroxysteroid 17-beta dehydrogenase 6): involved in, IEA

Identifier: GO:0062175
Synonyms: allopregnanolone breakdown; allopregnanolone catabolic process; allopregnanolone catabolism; allopregnanolone degradation; allotetrahydroprogesterone breakdown; allotetrahydroprogesterone catabolic process
Parent terms: is a steroid catabolic process; is a ketone catabolic process; is a brexanolone metabolic process
